Organism: Homo sapiens
Source: Harmonizome dataset COMPARTMENTS Text-mining Protein Localization Evidence Scores
Set type: cellular component
Association: protein-cellular component associations from automated text-mining of biomedical literature
Measurement: association by text-mining

Genes (453):
ARF1, GOLPH3, MYO1G, ARHGAP45, COPE, COPB2, CDKN2A, AKAP13, KRT38, GOLGA3, ARF3, ARFGAP2, GOLIM4, GORASP2, CYTH1, VCPIP1, GOLGA4, HLA-A, RAB1B, NSF, GRIP1, B4GALNT1, USO1, SAR1A, ARFGAP3,
RAB1A, RAP2B, ST6GAL1, ARFRP1, SCFD1, GOLGA5, ARFGAP1, COPA, TGOLN2, KRT37, TAMALIN, CERT1, ARFIP1, SLC35A3, ARF5, COPB1, CHPF, TRIP11, ENTPD4, ARF4, CORO7, B3GALT4, NAPA, SLC35A1, LMAN1,
ST6GAL2, ARFIP2, RAB6A, PRKD1, STX5, NAPG, OSBP, KRT36, PITPNB, CDC42, ADGRL1, GLIPR2, M6PR, ADORA3, ARHGAP23, RAB2A, MGAT4C, UGCG, ANXA4, SEC24D, COPG2, GBF1, RGS19, NBEA, COPZ2,
DNAH8, ARHGAP20, COG5, MGAM, B4GALT6, STX6, ARHGAP25, SLC35A2, ARHGAP12, KDELR1, ARHGAP19, PTGES2, ETFA, UGT2B17, ENTPD5, MGAT5, PLEK, COG1, BATF2, LALBA, C11orf24, ARHGAP22, GOLM1, B4GALT3, B4GALT2,
ARHGAP9, ARHGAP21, PITPNA, HLA-C, MAN2A1, GOLGA2, SLC35D1, SRGAP1, ST3GAL5, SEC24B, BET1, PLD1, AGAP1, TMED2, COPZ1, ARHGAP6, B4GALT5, GAL3ST1, ARHGAP26, HOOK3, SPTBN2, GMIP, DCTN1, SLC35F1, GOSR2,
RAB33B, SGMS1, COPG1, TMEM50B, RHBDD2, STPG1, RCAN1, ASAP1, FILIP1, SEC13, PGRMC1, CTSD, CHN1, KCNK3, CHST1, WHAMM, ARHGAP27, ST8SIA5, ABCA7, NT5E, PTGES, AP1G1, RAB3IL1, FURIN, CSN1S1,
YIPF6, ARHGAP1, SRGAP3, RER1, ALPG, ALPL, SCYL1, ALPP, FUT3, VPS13B, PEX11B, ARF6, DPAGT1, ARHGAP15, ARHGAP24, ARHGAP17, LGALS7, BACE1, ALB, MYO18A, IGLV1-50, TF, GOLGA7, COG7, ARHGAP5,
PSKH1, RHOU, GCNT1, PITPNM1, RAC2, FTCD, GSTM1, SLC35D2, ARCN1, SEH1L, NUCB1, KLRC3, GBP3, CTBP1, SEC24C, ZFAND5, NUP85, PKD1P6, B4GALT1, ARHGAP4, SEC23A, GPR15, CYB5A, RAB8A, HAL,
PIK3R1, TMED10, NDST1, ADAR, PIK3R2, HACE1, SLC2A8, UGP2, ARHGAP18, ST8SIA6, SLC35B2, RAB11A, MAFG, HBA1, HSPA4, LMAN2, HLA-B, ANK1, ARFGEF1, HBA2, UGGT1, SLC2A12, NCDN, AP2B1, GGA3,
AP1B1, CST3, FUT2, IGF2R, HTN1, SYS1, ARHGAP10, PI4KA, DENND5A, A2M, MIDN, COG8, SLC33A1, MIA2, INS, CADPS, STARD8, UGGT2, CHN2, TMF1, PTGES3, ACP3, PLEKHG4, ZDHHC17, OSBPL10,
NOS3, CDK5R1, AZIN1, CASD1, GALNT1, CAPN8, KCNK9, HSPA8, LARS2, CTSB, SCOC, ATP12A, ATP4A, OCRL, PAK4, SDF2, GCNT4, RAB43, NUP133, G6PC1, HPCAL1, ABCB4, GGA1, RNF13, DNM2,
SORT1, ATP2C1, APBB2, PSAP, SERPINA4, CERS6, VTI1B, PDE4C, RHO, CYB5R3, INPP5A, PRKCH, ZDHHC2, VAMP2, WAC, VSNL1, GLG1, DYM, ARFGEF2, ARAF, MAP3K4, SRC, SLC4A2, CSTA, WDR36,
RACGAP1, PKD1, HRAS, TFRC, ERP29, DNAJA2, NUP37, NDFIP1, ARAP1, HELB, ATP2C2, GNL1, PIGR, DRC4, DBN1, FIG4, GCNT2, KRT32, RABEP1, ICA1, SCNN1G, KLC2, KRT35, CTRB2, KIF13A,
PLA2G1B, DECR1, USE1, CDK13, FLNB, COG3, RHOQ, TRAC, CD4, HGS, PEX19, RDH5, PTPN21, PRL, STX4, MYCBP, MIA3, MUC13, AP2S1, CABIN1, CAT, SERPINB8, DGKD, STARD13, SIGLEC7,
FUT8, AP1M2, PLIN3, SEC24A, TAP1, GNAI2, AP1S1, PRB3, UTY, AP1AR, ADORA2B, MAFF, SSX2IP, RFK, SYNRG, NUP107, GCM2, EDF1, TSPAN7, KLC3, ST8SIA4, ULBP2, KRT75, VAMP7, BOLL,
STX17, BCL2A1, MAP9, PNPLA2, MAF, KRT31, TRIM32, CTSH, DBNL, PMP2, BICD2, AP1M1, RACK1, PPAN, CD207, ACE, TECR, RPL19, GADD45A, GSAP, HLA-DQB1, MAFB, PDE4B, DRD3, C19orf48P,
KIF5C, RPS13, TAPBP, ITGA2, DMRT1, SLC25A17, SCG3, SPINT1, PLIN2, HAS1, KRT83, NDN, NUP153, HLA-DRB1, AHRR, TFAP2A, MRM2, OSGEP, CAND1, HPD, CTSL, SCARF1, PGAM2, DDIT3, NCS1,
MRS2, GCDH, RAB13, SREBF2, CD80, TARP, FYB1, PDE4D, RASD1, TFR2, BICD1, CANX, CCNE1, FOXL2, BPGM, PGAM1, SLPI, SLC6A4, IL2, PEX3, TPPP, SLC25A3, NPEPPS, SCAP, PLCB1,
C4A, SORL1, KCNJ3

Gene list: golgi membrane
The lipid bilayer surrounding any of the compartments of the Golgi apparatus. (Gene Ontology, GO_0000139)
